PMC9719461-41467 2022 35144 MOESM3 ESM.xlsx-Sup Figure 3-ATM ATM
Homo sapiens, Enrichr library Rummagene kinases

Study: PMC9719461
Set type: gene sets mined from supplementary tables of open-access papers
Resource: https://rummagene.com/

Genes (24):
ALK, AR, ARID1A, BRCA1, BRCA2, CDK12, CHEK2, CTNNB1, DDR2, EGFR, FGFR2, HNF1A, JAK3, KIT, NF1, NFE2L2, NTRK3, PDGFRA, RAF1, RHOA, ROS1, SMO, TERT, TP53
